Gene set: hsa-miR-2909
Species: Homo sapiens
Database: Enrichr library TargetScan microRNA 2017
Set type: predicted targets of a microRNA
Resource: http://www.targetscan.org/

Genes (1910):
AASS, ABAT, ABCB5, ABCC9, ABCD2, ABCE1, ABCF1, ABHD10, ABHD13, ABL2, ABLIM1, ABR, ACBD4, ACER3, ACKR2, ACSL6, ACSM5, ACVR1B, ACVR2B, ADAM11, ADAMTS14, ADAMTS17, ADAMTS19, ADAMTS4, ADAMTS7,
ADAMTSL4, ADARB1, ADARB2, ADAT2, ADCY1, ADCY9, ADD1, ADGRA2, ADGRG5, ADIPOQ, ADIPOR2, ADISSP, ADK, ADM2, ADO, ADRA1D, ADRA2C, AFAP1, AFF2, AGA, AGAP1, AGAP3, AGGF1, AGO1, AGPAT4,
AGPAT5, AGPS, AIPL1, AK2, AK4, AK8, AKAP13, AKAP19, AKAP3, AKAP6, ALCAM, ALDH3A2, ALG13, ALG9, ALKBH1, ALKBH4, AMIGO1, AMOTL2, AMPD3, ANAPC2, ANGEL2, ANGPT2, ANKHD1-EIF4EBP3, ANKMY2, ANKRD23,
ANKRD33B, ANKRD34A, ANKRD50, ANKRD52, ANKRD55, ANKS1A, ANPEP, ANTXR1, AP2B1, AP4E1, APEX1, APH1A, APH1B, APLNR, APOL6, APOLD1, APPBP2, APPL1, AQP4, AQP6, AQP7, ARCN1, ARF3, ARF6, ARHGAP20,
ARHGAP31, ARHGEF12, ARHGEF17, ARHGEF2, ARHGEF38, ARHGEF39, ARHGEF9, ARIH2, ARK2N, ARL14EP, ARL17A, ARLN, ARMC8, ARMH3, ARNT, ARPC4-TTLL3, ASAP2, ASB1, ASB7, ASXL2, ATAD1, ATF7, ATG9B, ATL2, ATM,
ATOH8, ATP11B, ATP2B1, ATP2B4, ATP2C1, ATP5IF1, ATP5MC3, ATP5MG, ATP6AP2, ATP6V1A, ATP8B2, ATP9A, ATXN1, ATXN7, ATXN7L1, ATXN7L3, B3GALNT1, B3GALT5, B3GNT3, B3GNT5, B4GALT1, BACE1, BAG4, BATF2, BBS5,
BCAP29, BCKDHB, BCL11A, BCL11B, BCL2L13, BCL2L15, BCL2L2, BEX1, BICRAL, BMP4, BMP8A, BMPER, BMPR1B, BMPR2, BNC2, BNIP3L, BORCS8, BPIFA3, BRAP, BRPF1, BRWD1, C10orf88, C17orf67, C18orf54, C19orf12,
C1orf198, C1orf21, C20orf202, C3orf62, C5orf15, C5orf63, C8orf33, CA11, CA13, CA5B, CAAP1, CABP4, CABP5, CACNA1B, CACNA1C, CACNA1I, CACNA2D4, CACNB1, CADM1, CADPS, CALB1, CALCR, CALM1, CAMK2B, CAMK2G,
CAMKMT, CAMKV, CAPN6, CAPZA2, CASK, CASP10, CATSPER2, CAVIN3, CBFB, CBL, CBLN2, CBS, CBX2, CCBE1, CCDC127, CCDC141, CCDC144NL, CCDC169, CCDC33, CCDC50, CCDC68, CCDC69, CCDC77, CCDC87, CCDC88A,
CCDC93, CCL22, CCND2, CCNT2, CCR3, CCR7, CCSAP, CCSER2, CD200R1, CD226, CD247, CD300E, CD3G, CD59, CDC42EP1, CDC42EP4, CDC50B, CDC73, CDCA5, CDH1, CDH23, CDH6, CDHR1, CDHR3, CDK1,
CDK19, CDK2, CDK6, CDKN2A, CDON, CDY1, CDY1B, CECR2, CELF3, CELF4, CENPBD1P, CEPT1, CERCAM, CERT1, CFAP418, CFAP44, CFHR3, CFHR4, CFLAR, CGAS, CGNL1, CHD6, CHERP, CHID1, CHL1,
CHM, CHMP3, CHORDC1, CHPF2, CHRDL1, CHRNA4, CHRNB4, CHST3, CHTF8, CHURC1, CIDEB, CILK1, CITED1, CLCN6, CLDN1, CLDN19, CLDN2, CLEC2D, CLEC4C, CLIC4, CLIP3, CLIP4, CLLU1, CLMN, CLN8,
CLNS1A, CLPB, CLSTN2, CLYBL, CMTM4, CMYA5, CNEP1R1, CNGB1, CNNM1, CNOT6, CNTD1, CNTNAP2, COG1, COG5, COG6, COL10A1, COL15A1, COL4A4, COL5A2, COPA, COPS2, COPZ1, COPZ2, COQ5, COX11,
COX15, COX20, CPD, CPEB2, CPED1, CPM, CPN2, CPSF6, CPT1A, CRACD, CRIPT, CRISP1, CRNKL1, CRPPA, CRTC3, CRYBB1, CSDC2, CSNK1G1, CSNK2A1, CSRNP3, CSTF2T, CTC1, CTCFL, CTDNEP1, CTDSPL,
CTNND1, CTSV, CTU1, CTXN2, CUL3, CUX1, CWC25, CWC27, CXCL12, CXCL17, CXCR5, CXorf38, CYCS, CYFIP2, CYP19A1, CYP1A2, CYP46A1, CYP4V2, CYP7B1, CYTH1, DAPK2, DARS1, DAZ1, DAZ2, DAZ3,
DAZ4, DAZAP2, DAZL, DBF4B, DBNDD2, DBT, DCAF10, DCAF12, DCAF4L1, DCAF8, DCBLD2, DCC, DCDC1, DCLK1, DCN, DCP1A, DCUN1D2, DCUN1D4, DDC, DDIT4L, DDX6, DELE1, DENND4A, DGAT1, DGCR8,
DGKE, DGKI, DHFR, DHRSX, DHX35, DIO2, DIXDC1, DKC1, DLAT, DLGAP1, DLX2, DMD, DMRTA1, DNAJB4, DNAJB6, DNAJC14, DNAJC16, DNAJC3, DNAL1, DNALI1, DNMBP, DOP1B, DOT1L, DPF2, DRP2,
DSC2, DSG3, DSTN, DSTYK, DTNA, DTWD2, DTX4, DYNAP, DYNLT5, DZIP1, E2F2, EAF1, EARS2, EBF1, EDA, EDDM3B, EDEM1, EDIL3, EDN2, EEF2K, EFR3A, EGFR, EGLN1, EGR2, EHD2,
EIF1, EIF1AX, EIF2A, EIF2AK1, EIF2AK4, EIF3M, EIF4A1, EIF4E3, EIF4EBP2, EIF4EBP3, EIF5A2, EIF5AL1, ELAC1, ELAPOR2, ELOVL2, ELP3, EMB, EMSY, EMX2, ENAM, ENDOD1, ENDOV, ENHO, ENOPH1, ENOSF1,
ENOX2, ENPEP, ENPP1, ENPP3, ENY2, EPB41, EPB41L1, EPB41L4A, EPDR1, EPG5, EPHA5, ERBB2, ERCC8, EREG, ERGIC1, ERLN, ERMP1, ERO1A, ERV3-1, ERVV-1, ESRRB, ETHE1, ETV6, EVC, EVI5L,
EXOC2, EXOC5, EXPH5, EYA3, F8A1, FAAP24, FADS2, FAF2, FAHD1, FAIM2, FAM107A, FAM110B, FAM114A2, FAM117A, FAM120A, FAM124A, FAM13C, FAM149B1, FAM163A, FAM199X, FAM20B, FAM220A, FAM229B, FAM3C, FAM53C,
FAM81A, FASTKD2, FAXDC2, FBN1, FBP2, FBXL16, FBXL20, FBXL5, FBXO11, FBXO16, FBXO27, FBXO40, FBXO45, FBXW8, FCHSD2, FDFT1, FECH, FEM1A, FERMT1, FGF11, FGF12, FIZ1, FKBP10, FKTN, FLNB,
FLOT2, FMNL1, FMNL3, FMO2, FNDC3B, FOSL1, FOXI1, FOXJ2, FOXK1, FOXN3, FOXP2, FOXP4, FRMD4B, FRMD6, FRMPD4, FRYL, FTSJ1, FUT9, FYB1, FYCO1, FZD10, G6PC3, GABBR2, GABRA4, GABRB2,
GABRE, GABRG1, GALNT10, GALNT15, GALNT16, GALNT17, GALNT4, GAS1, GATAD1, GATAD2B, GCH1, GCK, GCLC, GCNT1, GCSAM, GCSAML, GDAP1, GEMIN8, GFAP, GFI1, GFRA1, GGA3, GGACT, GHR, GHSR,
GID4, GIMAP1, GIPC2, GIT2, GJA3, GJB2, GJB4, GJC1, GK, GK5, GLI3, GLIS3, GNAO1, GNB4, GNL1, GNL3, GNL3L, GOLGA7, GOLGB1, GOLM1, GOLM2, GPATCH8, GPC5, GPC6, GPCPD1,
GPD1L, GPER1, GPHA2, GPR155, GPR26, GPR3, GPR39, GPR62, GPR85, GPRC5A, GPT2, GPX6, GRAP, GREM1, GREM2, GRHL2, GRIN2A, GRK3, GRM5, GRM6, GRPEL1, GRSF1, GSG1L, GSK3B, GSTM1,
GSTM2, GSTM4, GTF2H5, GTPBP10, GTSE1, GUCY2C, GULP1, H1-7, H2AZ2, HACD4, HAPSTR1, HAUS5, HAVCR2, HBP1, HCN3, HEATR1, HECTD4, HECW2, HEMK1, HEMK2, HEPACAM, HEXA, HGF, HHIPL1, HIC2,
HID1, HIF3A, HIGD1A, HIP1, HLA-DPA1, HLCS, HMG20A, HMG20B, HMGN4, HNF4G, HNRNPA0, HNRNPA2B1, HNRNPLL, HNRNPU, HOMEZ, HOOK3, HOXA5, HOXA7, HOXC6, HPDL, HPS1, HPS4, HRH4, HS6ST3, HSD17B12,
HSD17B13, HSF5, HSFY1, HSFY2, HTR2A, HTR2C, HTRA2, HTT, HYCC1, HYOU1, IBA57, ICA1L, ICE1, IDH1, IDS, IFITM5, IFNAR1, IFNLR1, IFT80, IGDCC3, IGFBP5, IGLL1, IHO1, IKZF2, IKZF4,
IL16, IL17RA, IL1R1, IL22, IL2RG, IL6ST, IMPG2, INAVA, INF2, INHBE, INKA2, INO80D, INPPL1, INSIG2, INSM2, INSYN2A, IPMK, IQGAP1, IQSEC1, IRAK3, IREB2, IRS4, ITCH, ITFG2, ITGAV,
ITGB8, ITPK1, JADE1, JAK2, JAM3, JCAD, JDP2, JMJD6, JPH3, JPT1, JUP, KALRN, KANSL2, KANSL3, KAT2B, KAT6B, KATNAL1, KAZN, KBTBD6, KCMF1, KCNA1, KCNA6, KCND1, KCNH1, KCNH6,
KCNJ2, KCNK1, KCNK10, KCNK15, KCNK2, KCNK3, KCNK6, KCNMA1, KCNN1, KCNN3, KCNQ3, KCNQ4, KCNT2, KCTD12, KCTD15, KCTD16, KCTD21, KDM4A, KDM5A, KIAA0040, KIAA0232, KIAA0513, KIAA0930, KICS2, KIF1C,
KIF21B, KIF2A, KIF3C, KIF5C, KIF7, KLF13, KLHDC10, KLHL15, KLHL29, KLHL3, KLHL31, KLHL8, KLRG1, KMT2A, KMT5B, KPNA4, KPNA6, KRT32, KRT35, KRT37, KRT74, KRTAP11-1, KY, L2HGDH, LAIR1,
LCLAT1, LCOR, LCORL, LCP1, LDAH, LDLR, LDLRAD2, LGALSL, LIFR, LIN28A, LIN52, LINC03040, LMO3, LMX1B, LNX1, LONRF2, LPCAT2, LPIN2, LPP, LRAT, LRATD2, LRP2BP, LRP4, LRPAP1, LRRC10,
LRRC59, LRRC8B, LRRC8C, LRRK2, LRRN4CL, LRRTM3, LSM5, LTBR, LTN1, LTO1, LURAP1L, LUZP2, LYNX1, LYPD5, LYRM2, LZTFL1, LZTR1, LZTS1, LZTS3, MADCAM1, MAF, MAK16, MAL2, MAML3, MAP10,
MAP3K13, MAP3K2, MAP3K21, MAP7D3, MAPK1IP1L, MAPKAPK3, MAPRE1, MARCHF6, MARCKS, MARVELD1, MASP1, MAST4, MAT2A, MATCAP2, MATN1, MAVS, MBLAC1, MBNL1, MBNL3, MBP, MCAT, MCCD1, MCF2L, MCMDC2, MCTP2,
MDFIC, MED12L, MED13, MEDAG, MEF2C, MEF2D, MEGF11, MEGF6, MEPCE, MESP2, MFN2, MFRP, MGAM, MIA2, MIA3, MIB1, MICAL3, MID1, MID2, MIGA1, MINAR1, MKLN1, MMAA, MME, MMGT1,
MMP2, MMP26, MMS22L, MMUT, MNT, MOCS1, MOSMO, MPI, MPP2, MPRIP, MPZL1, MR1, MRE11, MRFAP1, MRPL30, MRPL35, MRPL36, MRPL43, MRPS10, MRPS11, MRTFB, MS4A14, MS4A7, MSANTD2, MSL1,
MTA1, MTCH2, MTF2, MTMR3, MTMR9, MTPN, MTR, MTRF1L, MTRNR2L1, MTRNR2L8, MTSS1, MTUS2, MTX3, MUC15, MUC21, MUC4, MVB12B, MVD, MXI1, MYBL1, MYCT1, MYD88, MYH14, MYH15, MYO10,
MYO18A, MYO1B, MYO3B, MYO5A, MYO6, MYOZ3, MYRF, N4BP1, N4BP2, N4BP3, NAA38, NAA50, NAALAD2, NAALADL1, NAALADL2, NABP1, NADK, NANOS1, NANOS2, NAP1L1, NAPEPLD, NAT16, NATD1, NAV1, NAV3,
NCAPH2, NCBP3, NCK2, NCKIPSD, NCMAP, NDE1, NDRG2, NDRG4, NDUFAF4, NDUFAF5, NDUFB9, NEDD4L, NEURL1, NEUROD1, NEUROD4, NFAM1, NFASC, NFAT5, NFATC1, NFATC3, NFATC4, NFIA, NFIB, NFKB1, NGDN,
NHLRC2, NHLRC4, NIBAN1, NID2, NIPA1, NIPAL4, NIPSNAP3A, NIPSNAP3B, NKAIN2, NKD1, NKPD1, NKTR, NKX2-1, NLRX1, NME9, NOL3, NOM1, NOTCH2, NOTCH4, NPAS2, NPAT, NPM1, NPTXR, NPVF, NQO1,
NR4A2, NR4A3, NRAS, NRCAM, NRG2, NRG3, NRG4, NRGN, NRIP1, NRIP3, NRM, NRXN1, NSD1, NSD2, NTRK2, NUCKS1, NUDT11, NUDT16, NUDT21, NUDT8, NUP43, NUP50, NUTM1, NUTM2D, NUTM2G,
NWD1, NWD2, OAF, OAS3, ODAPH, OGA, OGG1, OLFML2A, OLR1, ONECUT2, OPRM1, ORC4, OSBPL11, OSBPL9, OSER1, OSGEPL1, OSTM1, OTULIN, OTULINL, OXTR, P2RY8, PABIR2, PABPC1L, PADI3, PAFAH1B1,
PAIP1, PAK6-AS1, PALM2AKAP2, PAN3, PAPPA, PAPPA2, PARP11, PARP9, PARVA, PATE4, PAX1, PAX3, PBRM1, PBX1, PBX2, PCARE, PCBD1, PCDH11X, PCDH11Y, PCDH15, PCDHA1, PCDHA10, PCDHA11, PCDHA12, PCDHA13,
PCDHA2, PCDHA3, PCDHA4, PCDHA5, PCDHA6, PCDHA7, PCDHA8, PCDHA9, PCDHAC1, PCDHAC2, PCDHB13, PCDHB4, PCMTD2, PCNX3, PCSK1, PCSK5, PCSK6, PCYT1B, PDCD6IP, PDE11A, PDE3B, PDE4D, PDE5A, PDGFRB, PDIA3,
PDK3, PDP2, PDPR, PDXK, PDZK1IP1, PEAK1, PEAK3, PEAR1, PELI2, PEX13, PEX5, PFKFB2, PGAP2, PGBD5, PGM2L1, PGM3, PGR, PGRMC2, PHACTR2, PHC3, PHF20, PHF24, PHIP, PHKB, PHLDA1,
PHOX2B, PHTF2, PI16, PIH1D1, PIK3C2A, PIP4K2A, PIRT, PITPNA, PITPNM3, PJVK, PKD2, PKHD1, PKIA, PKIB, PKLR, PLA2G2D, PLA2G3, PLA2G4F, PLA2R1, PLAAT5, PLAG1, PLAGL2, PLB1, PLBD2, PLCB3,
PLCD1, PLCXD1, PLCXD3, PLEKHA2, PLEKHA7, PLEKHA8, PLEKHG4B, PLIN2, PLIN4, PLP1, PLPP6, PLXDC1, PLXNA2, PLXNA4, PMPCB, PNMA3, PNP, PNPLA4, POC1B-GALNT4, POFUT4, POLA1, POLE3, POLH, POLR2C, POLR3K,
POM121, POM121C, PON1, POP4, POT1, POU2F1, POU3F1, POU6F1, PPARGC1A, PPBP, PPIL2, PPM1A, PPM1D, PPP1CB, PPP1R11, PPP1R14C, PPP1R3D, PPP1R8, PPP1R9A, PPP1R9B, PPP2R1B, PPP2R5A, PPP3R2, PPP4R1, PRDM1,
PRDM15, PRDM16, PRDM2, PRIMA1, PRKAA2, PRKCA, PRKCB, PRKCE, PRKCI, PRKRIP1, PRLR, PRMT2, PROM1, PROSER2, PRP4K, PRPH2, PRR34, PRRG2, PRRT1, PSD3, PSMC2, PSMD9, PSMF1, PTAR1, PTCD3,
PTCH1, PTGER2, PTGES3, PTGFRN, PTH2R, PTPDC1, PTPN11, PTPRA, PTPRO, PTPRT, PUM2, PURB, PUS7L, PUSL1, RAB10, RAB11FIP5, RAB14, RAB15, RAB1A, RAB22A, RAB23, RAB27A, RAB27B, RAB3A, RABEP1,
RABL6, RAC1, RAD50, RALGAPA2, RALGAPB, RANBP17, RAPH1, RARRES1, RASA4, RASD2, RASGEF1A, RASSF3, RASSF8, RBAK, RBL1, RBM12, RBM15, RBM18, RBM39, RBMS2, RBMX, RBMXL1, RCBTB1, RCOR1, RCOR3,
RCSD1, RD3, RDH12, REEP2, REG1A, RELL2, REPS2, REX1BD, RFFL, RFLNB, RFT1, RFX5, RGL1, RGS2, RHBDD1, RHOG, RHOQ, RHPN1, RIBC1, RICTOR, RIMKLA, RIMOC1, RIMS2, RIPK2, RNF103-CHMP3,
RNF111, RNF115, RNF123, RNF150, RNF169, RNF180, RNF185, RNF2, RNF20, RNF212, RNF217, RNF40, RNF41, RNMT, RORA, RPGR, RPL15, RPL22L1, RPL27A, RPP30, RPS27L, RPS6KA3, RPS6KA6, RPS6KL1, RPTN,
RRAGD, RSPO2, RSRC1, RTKN, RTKN2, RTL4, RTP1, RUBCNL, RUNDC1, RUNDC3B, RUNX1T1, RUNX2, RUSF1, S100A7A, S100PBP, S1PR3, S1PR5, SACK1C, SAMD12, SAMD8, SARAF, SASH3, SATB2, SBF1, SBNO1,
SCAMP1, SCCPDH, SCGB3A2, SCN7A, SCUBE2, SDK1, SDK2, SEC16B, SEC61A2, SEMA4A, SEMA4D, SEMA4F, SEMA6A, SENP2, SENP6, SEPTIN2, SEPTIN6, SERBP1, SERINC5, SERTM1, SESN2, SESTD1, SETD1B, SETD2, SETDB1,
SETX, SF3A1, SF3B3, SFMBT2, SFRP4, SFT2D3, SGTA, SH2B3, SH3BGRL2, SH3PXD2B, SH3TC2, SHC3, SHCBP1, SHISA9, SHISAL1, SHROOM4, SIAE, SIAH2, SIGLEC1, SIK3, SIKE1, SIX2, SLAMF6, SLAMF8, SLC12A6,
SLC14A1, SLC15A2, SLC16A12, SLC17A4, SLC17A7, SLC1A2, SLC22A23, SLC22A3, SLC22A6, SLC23A3, SLC24A2, SLC25A17, SLC25A2, SLC25A23, SLC25A27, SLC25A28, SLC25A4, SLC25A40, SLC25A44, SLC26A2, SLC2A1, SLC2A10, SLC2A13, SLC2A4, SLC30A4,
SLC30A8, SLC35A5, SLC35B4, SLC35F6, SLC37A3, SLC38A1, SLC38A4, SLC38A5, SLC39A3, SLC39A8, SLC41A1, SLC46A1, SLC5A1, SLC5A2, SLC66A3, SLC6A20, SLC7A10, SLC7A6, SLC9A9, SLC9B2, SLCO1A2, SLFN11, SLFN12, SLFN13, SLFNL1,
SLITRK3, SMAD2, SMAD4, SMAD5, SMARCA2, SMARCA5, SMARCC2, SMARCD1, SMC1A, SMC4, SMCR8, SMG1, SMIM24, SMIM7, SMOC1, SMU1, SNX1, SNX19, SNX27, SNX29, SNX30, SNX9, SOBP, SOCS4, SON,
SORCS1, SORT1, SOX10, SOX12, SOX21, SOX5, SP1, SP140, SP4, SPAG6, SPAG8, SPATA12, SPATA13, SPATA18, SPATA33, SPATA6L, SPDYE1, SPDYE3, SPDYE5, SPDYE6, SPECC1L, SPIN3, SPIRE1, SPMIP8, SPPL2B,
SPPL3, SPRED2, SPRED3, SPRY3, SPTLC2, SRD5A1, SREK1, SREK1IP1, SRPK1, SRRM4, SRSF10, SRSF2, SRSF8, SSBP2, SSH2, SSR1, ST8SIA2, ST8SIA3, STAM2, STARD13, STARD4, STEAP2, STK16, STK17B, STK35,
STK38, STK40, STOML1, STON1-GTF2A1L, STRBP, STRN, STRN3, STT3A, STX17, STXBP4, SUFU, SULF1, SULT1C2, SUN2, SUSD5, SUV39H1, SV2A, SYN1, SYN2, SYNCRIP, SYNPO, SYNPO2, SYNPR, SYT11, SYT6,
SYT7, SZRD1, TAB2, TAC1, TACR1, TAF5L, TAL1, TAPBP, TAS2R9, TBATA, TBC1D15, TBC1D23, TBC1D24, TBC1D25, TBC1D8, TBL1XR1, TBR1, TBX21, TC2N, TCEAL1, TCEAL7, TCEANC, TENM2, TEP1, TES,
TEX15, TFB1M, TFCP2L1, TFEC, TGDS, TGFB3, TGFBI, TGFBRAP1, TGOLN2, THAP9, THOC3, THSD7A, TIAL1, TIAM1, TIGAR, TIMCC, TINAG, TJP1, TLCD2, TLCD5, TLK2, TLL2, TLR5, TLR7, TMBIM6,
TMC7, TMED10, TMED7, TMEM105, TMEM106B, TMEM116, TMEM119, TMEM121B, TMEM140, TMEM151B, TMEM154, TMEM164, TMEM167A, TMEM169, TMEM17, TMEM185B, TMEM200B, TMEM220, TMEM237, TMEM242, TMEM250, TMEM255A, TMEM26, TMEM267, TMEM268,
TMEM45B, TMEM52B, TMEM86A, TMEM94, TMEM95, TMPPE, TMPRSS11BNL, TMT1A, TMTC1, TNFRSF12A, TNFRSF25, TNFRSF9, TNFSF15, TNFSF8, TNRC6B, TNS4, TOLLIP, TOMM40L, TOMM70, TOR1AIP1, TOR1AIP2, TOX3, TP53I11, TP63, TPD52L2,
TPM3, TPRG1, TRAF3, TRAF6, TRAK2, TRIL, TRIM14, TRIM2, TRIM25, TRIM26, TRIM29, TRIM35, TRIM44, TRIM59, TRIM66, TRIM67, TRIM7, TRIM9, TRIP12, TRIP13, TRMT1L, TRMT9B, TRPC5, TRPM3, TSC1,
TSHZ2, TSLP, TSPEAR, TSPYL1, TSPYL4, TTC23, TTC33, TTC4, TTC7A, TTLL2, TTLL3, TTN, TTPAL, TUBB4A, TUBG2, TUFT1, TULP4, TUSC1, TVP23A, TWSG1, TXNDC15, TXNDC5, U2SURP, UBAP2L, UBE2A,
UBE2G1, UBE2J1, UBE2QL1, UBE2R2, UBE2W, UBE2Z, UBQLNL, UBXN4, UBXN7, UFM1, UGT3A1, UHMK1, UHRF1, UHRF2, UNC5CL, UROC1, USP13, USP14, USP2, USP40, USP47, UTP23, UTS2B, VAMP4, VANGL1,
VASH1, VASH2, VASN, VCAN, VMA12, VMAC, VPS13A, VPS13C, VPS35, VPS36, VPS37A, VPS37C, VPS4A, VPS53, VSIR, VSTM2A, VTA1, VWA3A, VWA5B1, VWDE, WASF2, WASHC4, WBP1L, WBP2NL, WDHD1,
WDR45, WIPF3, WNK1, WNT10A, WNT16, WNT5B, WNT8B, WWC2, WWP2, XBP1, XKR4, XKR7, XPA, XPO4, XPR1, XRCC2, XRCC6, XRRA1, YARS1, YES1, YOD1, YPEL2, YY1AP1, ZBED1, ZBED11,
ZBTB24, ZBTB39, ZBTB40, ZBTB46, ZBTB5, ZBTB8A, ZBTB8B, ZC3H13, ZC3H6, ZC3HAV1, ZCCHC18, ZCCHC2, ZCCHC24, ZCCHC9, ZDBF2, ZDHHC15, ZDHHC21, ZDHHC3, ZFHX3, ZFP14, ZFP90, ZFPM2, ZFTA, ZIC2, ZKSCAN1,
ZKSCAN3, ZMAT1, ZMAT3, ZMYM2, ZMYM4, ZNF148, ZNF182, ZNF214, ZNF26, ZNF266, ZNF280B, ZNF300, ZNF319, ZNF320, ZNF322, ZNF33A, ZNF33B, ZNF346, ZNF365, ZNF385A, ZNF395, ZNF417, ZNF439, ZNF470, ZNF48,
ZNF488, ZNF516, ZNF518B, ZNF519, ZNF548, ZNF558, ZNF572, ZNF578, ZNF585B, ZNF587, ZNF609, ZNF615, ZNF620, ZNF623, ZNF638, ZNF641, ZNF655, ZNF671, ZNF680, ZNF689, ZNF704, ZNF705A, ZNF705D, ZNF708, ZNF783,
ZNF792, ZNF805, ZNF81, ZNF850, ZNF91, ZNF92, ZNFX1, ZNHIT6, ZRANB1, ZSCAN31
